JUNB (JunB proto-oncogene, AP-1 transcription factor subunit)
Homo sapiens, ChEA3 tissue library, fibroblast

Content: genes co-expressed with the factor in samples of this tissue

Co-expressed genes (300):
ZFP36, JUND, IER2, NFKBIA, NR4A1, HLA-DRA, CEBPB, CEBPD, CSRNP1, IGLV3-21, JUN, OS9, PMEL, PCSK5, HLA-DRB1, SOCS3, HSPA1A, PPP1R15A, CD74, HLA-DRB3, GEM, CH17-60O17.5, SELE, C2CD4B, C11orf96,
PNRC1, FOSB, TYMP, CCL21, HES5, IGLV1-47, PIM3, SOX18, IGLL5, IGLV2-5, FDCSP, USP17L20, TYR, MMRN1, RASD1, IGKV1-33, DUSP1, SELP, EFNA1, GADD45B, USP17L21, USP17L16P, RP11-275A14.1, USP17L17, DNAJB1,
AGAP2, EQTN, HSPA6, SERPING1, CYP27A1, DAZ1, MOB3B, UBD, ARC, CXCL2, TAMALIN, SPARCL1, DNAJA4, TNFAIP3, IGLC3, IGHV1-69-2, EGR3, RP11-498E11.2, PLVAP, ATF3, MLANA, USP17L19, ELOCP17, SH3TC1, BHLHE40,
CRTAC1, SERPINF1, PER1, IGHV4-39, CIMAP1B, OFD1P11Y, RIPK4, TRIM47, MIA, NR4A2, CTDSP2, FOS, USP17L14P, AEBP1, LINGO2, HLA-E, TFF3, MFSD12, APOD, MITF, TSPAN7, TNFRSF6B, OLFML2B, FMOD, IGHV3-48,
GUCY1A1, TNFRSF14, ZFHX3, PFKFB3, TGFB3, IER3, HTRA3, STUM, C1R, REPS2, NFATC2, XIRP1, IRF8, ZC3H12A, GIMAP7, HOXC12, RARRES2, IGLJ3, CDH19, HSPB1, COL3A1, ST3GAL4, BCL3, FMO1, OR2I1,
CYP27B1, CCL23, ST6GALNAC2, HES1, TRIB1, SPON1, TSKU, SLAMF8, CITED1, GARIN3P1, IGKV3-15, IGHG4, NFATC1, KDM6B, TNFSF10, KLF2, IGHG1, ACKR1, GGT5, BHLHE41, RP11-55C6.1, ARID5A, SPSB1, USP17L9P, OFD1P5Y,
SBNO2, IGHV3-73, IGHV4-59, PIM1, LEF1, ICAM1, PLAA, COL24A1, CH507-42P11.8, IGLV6-57, IGKV1-5, IGKV1-39, IGHA1, YBX3, ROPN1B, MMP13, IGHV5-51, CCL14, HLA-F, EGFL6, DLL1, CDRT15P5, PARP10, XKRYP3, STAT3,
HAS1, GBP2, IRF1, TSPAN31, C9orf72, C1S, NDRG1, MMP11, LGALS3BP, RNF144A, RNF19B, IGHJ4, CYP7B1, IGKV3-11, CCL3, DEFB127, LCP2, ADAMTS2, RELB, PLA2G2A, CHST15, NR4A3, TDO2, IGKC, RHOB,
CTSF, RARRES1, CPXM1, CH17-212P11.4, DPP7, IGHV3-33, RP11-294C11.2, USP17L2, IFT74, TSPAN11, FOSL2, CDK4, EGR1, GAS1, TOM1, SPP1, FNDC1, IER5L, IGKJ4, ENPEP, ARRDC2, TEX101, IGKV2-28, EPSTI1, ZFP36L1,
C3, IGLV1-40, IGHV1-18, IGKV1D-39, IGKV4-1, IGHG2, CCN4, MAF1, IGHV3-23, IGHG3, SGK1, COL10A1, BMP8B, PDGFRB, IGKV3D-15, IGHGP, IGLV3-9, MBP, RAMP2, IGHV1-2, C4A, IGHV1-58, AC233755.2, IGKV3-20, EMILIN1,
IGLC2, IGHV3-49, IGHV3-7, IGHV2-5, IGKV2D-28, IGKV1-9, IGLV2-14, IGHV3-11, LGALS9, IGKJ1, IGLJ2, ITPKC, HMG20B, IGKJ2, IGHV1OR15-2, KLF9, IGHV1-24, MYC, IGKV1-27, IGHV3-53, IGHV1-69, TNFRSF1A, CAAP1, HIC1, BATF,
RP11-48L13.1, MAFB, PTPRE, DEFB116, PKNOX2, TSFM, MMP7, ANGPTL2, TSC22D3, MCL1, IGHV3-20, SOX10, USP17L10, LMNA, AC141272.1, RAB3IL1, ZSWIM4, IL1R1, GAS7, PLCL1, DDIT4, GSG1L, ELL, OR4D5, ME2P1
